Organism: Mus musculus
Source: Gene Ontology annotations
Aspect: molecular function
Evidence codes: EXP inferred from experiment; IBA biological aspect of ancestor; IDA direct assay; IEA electronic annotation; IMP mutant phenotype; ISO sequence orthology

Genes annotated directly (1):
- Ddo: enables, EXP PMID:16516413; EXP PMID:17469229; IDA PMID:18235994; IMP PMID:18235994; 12 more

GO term: D-aspartate oxidase activity
Catalysis of the reaction: D-aspartate + H2O + O2 = H2O2 + NH4+ + oxaloacetate.
Identifier: GO:0008445
Parent terms: is a D-amino-acid oxidase activity
